PMC5728719-elife-28415-fig2-data1.xlsx-15 Front V 13 Leader DE Dn txt-Name
Homo sapiens, Enrichr library Rummagene signatures

Study: PMC5728719
Set type: gene sets mined from supplementary tables of open-access papers
Resource: https://rummagene.com/

Labelled down (156):
WSCD2, SLC7A14, PKP1, RORB, CDH7, AGR3, SLC1A3, AQP12B, NIPAL4, CA10, ATP7B, RSPO3, TFAP2B, GREM2, MATN1, MC3R, NFASC, DACT2, C2, RUNDC3A, DRP2, STK32C, ADGRB2, LRRN2, GPR37L1,
REEP6, SBK3, OSR1, MYRIP, TRPM3, UMODL1, MOXD1, IGFBP1, KLF2, SRCIN1, XRRA1, MUSK, RGS1, ITGBL1, CDH18, MMP17, RTN4R, CHRDL2, KIT, RHO, FYB2, GHRH, IL20RA, SRMS, SUSD3,
C1S, GALNT17, TENT5D, MID2, PKDREJ, CHRNA1, CSMD3, PPP2R2C, CNTF, BPIFB4, NR5A1, SEC16B, PPP1R42, PYROXD2, SOX10, GPR157, SDR42E2, EOMES, CDHR3, KCNK3, ANKDD1B, MGAT5B, PNPLA2, NRROS, ACACB,
GCNT4, CBLN4, HAPLN2, RHOBTB3, RBP4, SLC6A1, HEPACAM2, PARP9, CNGB1, MOV10L1, ERP27, OPRD1, IGSF1, PRSS57, SLC12A1, LMTK1, GRIA3, FHAD1, FGD4, TRPV4, GRID2, BAIAP2L2, IGSF9, PSCA, WDR72,
CAPSL, TEKT5, SMPD3, GRIN1, MEP1B, IFI30, SELP, ELF3, LTK, PLP1, STAP1, GALNT15, SLCO4A1, VSX2, AQP12A, LMX1A, GAB3, BPIFB3, NTRK1, GAL3ST1, SCGN, MC1R, GABRR3, SYT16, SEMA6B,
IL1RAPL1, SSC4D, MKX, ADAMTSL1, STAC, CRNN, PLEKHS1, MOB3C, GRM1, GRM4, KLF9, BATF, IGSF11, CCDC170, SACK1B, DAGLA, RPRML, CYSLTR1, COL9A3, ZPLD1, OTOR, HAO1, ITPR3, PADI1, BNC1,
TMC5, PCSK1, AR, TAFA1, ITPK1, ZBBX
